Organism: Canis lupus familiaris
Source: Gene Ontology annotations
Aspect: molecular function
Evidence codes: IEA electronic annotation

Genes annotated directly (1):
- NR1H4 (nuclear receptor subfamily 1 group H member 4): enables, IEA

GO term: chenodeoxycholic acid binding
Binding to chenodeoxycholic acid.
Identifier: GO:1902122
Synonyms: CDCA binding
Parent terms: is a steroid binding; is a bile acid binding
